Organism: Homo sapiens
Source: Enrichr library GeDiPNet 2023
Set type: genes associated with a disease
Resource: http://gedipnet.bicnirrh.res.in/

Genes (9):
- LDLRAP1 (low density lipoprotein receptor adaptor protein 1)
- APOB (apolipoprotein B)
- APOE (apolipoprotein E)
- PCSK9 (proprotein convertase subtilisin/kexin type 9)
- ABCG5 (ATP binding cassette subfamily G member 5)
- CYP27A1 (cytochrome P450 family 27 subfamily A member 1)
- TTPA (alpha tocopherol transfer protein)
- ABCG8 (ATP binding cassette subfamily G member 8)
- LDLR (low density lipoprotein receptor)

Gene set: Xanthoma Tendinosum
